lipid metabolism disorder
Homo sapiens, Harmonizome dataset GWASdb SNP-Disease Associations

An inherited metabolic disorder that involves the creation and degradation of lipids. (Human Disease Ontology, DOID_3146)

Link: http://jjwanglab.org/gwasdb/gwasdb2/gwasdb2/go_trait/DOID:3146
Set type: disease
Association: gene-disease associations by manual GWAS curation
Measurement: genetic association by data aggregation from genome-wide association and other genetic association studies

Genes (651):
FADS1, GCKR, LDLR, CELSR2, APOC1, APOB, TBL2, CETP, ZPR1, LIPC, DOCK7, SUGP1, HMGCR, ABCG8, APOE, ABCA1, APOA5, MYRF, HPR, PLTP, PCSK9, LOC157273, GALNT2, LPL, POLR1HASP,
DSCAML1, SIK3, G6PC2, HNF4A, SLC22A1, NECTIN2, HLA-DRA, BUD13, TOMM40, APOC4, AFF1, ADAMTS3, TOP1, HNF1A, CERT1, FUT2, DNAH11, GPAM, LPA, ZNF101, BAZ1B, NPC1L1, NTAN1, ST3GAL4, TMEM258,
MLXIPL, RAB3GAP1, TTC39B, GMIP, MTARC1, NCAN, ZNF664, HFE, AKR1C4, DOK7, APOA1, JMJD1C, ANKRD31, FADS2, ABCB11, PBX4, MACO1, CPT1A, SPTY2D1, SLC22A2, NFATC3, CAPN3, FRMD5, ABCG5, PINX1,
NR1I3, PCIF1, LPAL2, CAMK2B, ANKDD1B, CTCF, MADD, EDC4, FRK, BCAM, CHLSN, INSR, HERPUD1, PRMT7, VLDLR, PLEC, SBF2, TYW1B, GPN1, UGT1A10, NR1H3, STAG1, BTNL2, WIPI1, PLG,
FAM117B, FTO, PHC1, SPATA31H1, RAF1, CSNK1G3, PEPD, SLC22A3, POLK, COBLL1, ZNF512, CBLIF, SELE, OR4X1, ASAP3, LCT, R3HDM1, MARCHF8, MCM6, ZNF568, SNX17, PHLDB1, EFCAB13, PPARA, APOC3,
SIDT2, NUP93, PAFAH1B2, TRPM3, PTPRJ, MET, CMTM6, TRPS1, PDXDC1, EVI5, PLA2G15, GRIN3A, REEP3, SLC12A3, PLA2G6, XKR6, NLRC5, PXK, PPP4R3B, DOCK1, SMARCA4, TOM1, SYT17, KCTD10, TFAP2B,
NUTF2, THOC5, PTPRD, PAMR1, TIMD4, RBKS, PLA2G4A, RYR2, USH2A, JAKMIP1, TCF7L2, KCNQ5, SPARC, RBMS3, GLIS3, FARS2, MATN2, TSHZ2, RYR3, MRPS17, MIR31HG, B4GALT4, ELOVL2, NALF1, ATP13A5,
GATAD2A, TEK, PDE10A, ZFPM2, SLC12A4, PVT1, IRAK3, GTF3C2, GC, SPMIP4, DOCK6, FRMD3, GRIK2, MUC22, ALDH2, SETBP1, BCL7B, SYNE2, SH2B3, HRH4, LOC643542, MED13L, VPS35L, F13A1, COL24A1,
CEACAM22P, EGFEM1P, BMPR2, RAB3IL1, CSMD1, GNG4, CCDC88A, RNF150, TICRR, ITPR2, RASGEF1B, KIF26B, NELL1, F3, TGFB3, RBFOX3, MBNL1, CARD8, CASC15, MAGI1, TLE2, CD96, LIMCH1, FMNL2, MAP3K4,
RAP1GDS1, RNF43, APOC2, THBS1, ASH2L, LYPD6B, SHLD1, PTN, FLJ46010, TPRG1, MAP7, SLC12A8, CYP2B7P, AASS, PKMYT1, RNFT1, CADM1, ADARB2, ZHX2, TSPAN5, PID1, BMAL1, CNTNAP5, DDB2, DTWD2,
TMEM131L, SPPL3, GIT2, SGSM2, SMG6, DNM3, PRR11, ANOS1, CFAP299, PSPH, OSBPL3, ELMO1, LRRC3B, IGF1R, CD38, FBN2, PDSS2, AGPAT4, BHLHE22, PREX1, IFT43, CRTAC1, FAM135B, RSPO3, PKHD1,
TMOD1, ZNF257, LOC338667, FBLN5, FRMPD1, TSPAN13, ADRA1A, ST3GAL1, NAV2, TMEM132D, SCGN, MACROD2, FRMD4A, LVRN, ADD2, ANO3, LOC343052, ERI3, CCDC6, GRIK4, CYP2U1, CPLX2, SGCZ, QSOX1, BAALC,
PLXNA4, LTBP1, KPTN, COL27A1, CTNNA2, SLIT3, MKLN1, SV2B, SPATA17, TRIOBP, FEZ2, SENP6, SLIT2, KCTD16, STK10, HCG27, GARRE1, MYO6, RGS7, LOC100506403, MVK, TTC32, PRKN, HECW1, MEGF11,
MICB, GCK, NALCN, FLVCR2, PDE3A, GRM1, SCN3B, CPO, CCP110, DHRS1, SLC39A1, ANKS1A, PRKCA, KCNIP4, TMEM92, SLC24A2, PKIB, ALDH1L1-AS2, THSD4, ACOXL, ZNF626, CENPC, NRXN3, KCNK2, KLF7,
CDH13, PTK2B, TPCN2, LRRC4C, SCUBE1, FHIT, LPP, DIP2C, TRDN, CCDC141, CAD, LRRC71, NPAS3, DCHS2, IL1RAP, MARCO, ADAM23, AIRE, GCSAML, MYOM1, KCNQ1, CNTN5, SLC44A3, YIPF5, ANGPT2,
FOXN3, LHPP, IRF6, CHI3L2, NTM, AVEN, WDFY4, GATAD2B, CSMD2, MIR100HG, N4BP2, OR51E1, CRIM1, TFPT, KDSR, ACVRL1, SLC9A9, VIT, PTK7, ANO7, LAMA1, HS3ST4, NOX4, CLEC3B, PALM2AKAP2,
POU2F3, TEKT5, LARGE1, CCSER1, IQCN, CTNND2, FAM163A, POMC, ISM1, PACRG, RNF152, LMBR1, MTSS1, NKAIN2, CUBN, CDHR1, ITGA11, OTOF, DLGAP2, NRXN1, DMXL2, ALCAM, TMEM14A, DAXX, CEP128,
CXXC5, ATP2B2, RPA3, ZNF599, GRID1, HLA-DQB1, TAPBP, ATXN1, ZNF385D, SV2C, SEMA7A, IGF2R, SEZ6L, RPS18, LGI2, DDX6, SMR3A, IKZF3, ASTN2, IGFBP4, SOBP, RTN4, UTP25, ACR, PLEKHA7,
CDON, LINC03122, DNAH2, TTC28, OPCML, AGPAT1, FRMD6, PAX5, SAV1, ADCY4, KCNK13, HHAT, CCDC47, HMGXB4, TRIM61, SYNE3, DLGAP1, POLR2A, SEMA5A, PTPRN2, NOTCH4, SPNS2, SOX5, MLIP, NOVA2,
POU6F2, SPSB1, CLCNKA, PFKP, CDKAL1, SRGAP3, CD22, PLXDC2, OXTR, PCYOX1, EI24, NME8, SGMS2, CELSR1, FLT1, SYBU, ANKRD60, ALDH7A1, GRHL1, PHF21B, NFIB, KDM4C, C3, IRAG2, ENPEP,
RORA, SERPINC1, TTC9, CARMN, IMMP2L, TMPRSS15, RUNX1, PRPF31, SCARB1, EPHA8, CHODL, ZDHHC19, CHKA, ETFA, ZRANB3, STOX1, PAK5, CACNA2D1, GCNT2, CNTN4, WTIP, HAO1, AARS2, MOXD1, FAM107B,
RUNX2, SEPTIN9, XRCC4, LYRM4, AGBL1, ADAM29, ARHGAP10, MYO7A, COL23A1, CADPS2, ARID1B, TRIM42, NOS1AP, GOLGA5, TMC5, ASXL3, GPM6A, PCDH15, ZFC3H1, PLEKHG1, LRIG1, PLXNC1, FAM3B, UBTD2, FBXL17,
HAVCR1, KIAA1217, CPNE4, CACNA2D3, ASPA, ZBTB37, HDAC4, EYA4, ADGRL2, LRP2, CDH11, PTPN9, WWOX, SDC2, GP6, HIVEP1, KIF1B, ARHGEF3, SORCS1, IGSF21, ENDOD1, IFITM10, KLF6, EPHA3, GALNT15,
KLF12, SMYD2, INTS9, MYH14, IL1RAPL2, GRID2, AGMO, TP63, SYNPR, LINC00550, EED, ATL1, ACSS1, FLJ39080, SLC35D4, GUCY1A2, IQCJ, ROBO2, LCP1, EHMT1, MAGI2, NCR3LG1, PCYT1A, SCFD2, WARS2,
SUSD6, PDE4D, VTA1, NUP35, KCNMA1, RNF10, CA10, SHROOM2, RHBDD2, GATC, DFFB, SLC39A7, PKNOX2, BFSP1, TSPYL1, FSD1L, SH3BP4, CABLES1, PLAGL1, FBXO32, ARHGAP28, DPEP2, LARS2, ATF2, PHEX,
KLHL29, RBMS1, UBE3B, ST8SIA6, MDGA2, SLC38A12, NIN, CNTN3, NRG3, CHRDL1, PTPRT, REPS1, ADGRD1, TBX5, DNM2, PRKAR2B, CD300E, CST7, CFAP91, LCAT, ZBTB20, TMEM86B, CDH9, CAMK1D, FAN1,
PHYHIP
